positive regulation of timing of catagen
Mus musculus, Gene Ontology annotations

Any process that activates or increases the frequency, rate or extent of timing of catagen, the regression phase of the hair cycle.

Identifier: GO:0051795
Parent terms: is a positive regulation of hair follicle maturation; is a regulation of timing of catagen
Regulates: positively regulates catagen
Aspect: biological process
Evidence codes: IEA electronic annotation; IMP mutant phenotype; ISO sequence orthology; ISS sequence or structural similarity

Genes annotated directly (3):
- Msx2 (msh homeobox 2): acts upstream of or within, IMP (positively regulates catagen) PMID:10742104
- Tgfb2 (transforming growth factor, beta 2): involved in, ISS; IEA; ISO
- Gal (galanin and GMAP prepropeptide): involved in, IEA; ISO
